Organism: Homo sapiens
Source: miEAA, miRTarBase mature

microRNAs (41):
- hsa-miR-204-5p
- hsa-miR-4647
- hsa-miR-5703
- hsa-miR-211-5p
- hsa-miR-5006-3p
- hsa-miR-4475
- hsa-miR-194-3p
- hsa-miR-6878-5p
- hsa-miR-6849-5p
- hsa-miR-4503
- hsa-miR-4446-5p
- hsa-miR-3681-5p
- hsa-miR-6758-5p
- hsa-miR-3175
- hsa-miR-183-3p
- hsa-miR-7856-5p
- hsa-miR-7515
- hsa-miR-4742-3p
- hsa-miR-4780
- hsa-miR-432-3p
- hsa-miR-6792-5p
- hsa-miR-4640-5p
- hsa-miR-4447
- hsa-miR-6780b-3p
- hsa-miR-6508-3p
- hsa-miR-4662b
- hsa-miR-623
- hsa-miR-4726-5p
- hsa-miR-1296-3p
- hsa-miR-4434
- hsa-miR-6856-5p
- hsa-miR-3202
- hsa-miR-4472
- hsa-miR-3691-5p
- hsa-miR-4452
- hsa-miR-4755-5p
- hsa-miR-4426
- hsa-miR-4533
- hsa-miR-4516
- hsa-miR-7845-5p
- hsa-miR-1193

microRNA set: FSTL4
